# (R)-CPP

Organism: Homo sapiens
Source: Probes & Drugs

Targets (15):
- CHRM1 (cholinergic receptor muscarinic 1): biochemical pActivity 5.15
- CYP1A2 (cytochrome P450 family 1 subfamily A member 2): biochemical pActivity 4.4
- GRIA1 (glutamate ionotropic receptor AMPA type subunit 1): biochemical pActivity 5.8
- GRIA2 (glutamate ionotropic receptor AMPA type subunit 2): biochemical pActivity 5.8
- GRIA3 (glutamate ionotropic receptor AMPA type subunit 3): biochemical pActivity 5.8
- GRIA4 (glutamate ionotropic receptor AMPA type subunit 4): biochemical pActivity 5.8
- GRIN1 (glutamate ionotropic receptor NMDA type subunit 1): biochemical pActivity 6.78
- GRIN2A (glutamate ionotropic receptor NMDA type subunit 2A): biochemical pActivity 6.78
- GRIN2B (glutamate ionotropic receptor NMDA type subunit 2B): biochemical pActivity 6.78
- GRIN2C (glutamate ionotropic receptor NMDA type subunit 2C): biochemical pActivity 6.78
- GRIN2D (glutamate ionotropic receptor NMDA type subunit 2D): biochemical pActivity 6.78
- GRIN3A (glutamate ionotropic receptor NMDA type subunit 3A): biochemical pActivity 6.78
- GRIN3B (glutamate ionotropic receptor NMDA type subunit 3B): biochemical pActivity 6.78
- HSD17B10 (hydroxysteroid 17-beta dehydrogenase 10): biochemical pActivity 5.5
- THRB (thyroid hormone receptor beta): biochemical pActivity 6.5
